NONHSAG048937
Homo sapiens, miEAA, NPInter mature

microRNAs (4):
hsa-miR-6088, hsa-miR-143-3p, hsa-miR-223-3p, hsa-miR-4770
